Organism: Caenorhabditis elegans
Source: WormBase phenotype annotations (part 6 of 7)

Genes whose perturbation gives this phenotype, continued:
- rplp-2.2: (RNAi) WBPaper00006395
- F11G11.5: (RNAi) WBPaper00004651
- dnj-21: (RNAi) WBPaper00025054; (RNAi) WBPaper00029258; (RNAi) WBPaper00064339
- mctp-1: (RNAi) WBPaper00004651
- vps-39: (RNAi) WBPaper00005599; (RNAi) WBPaper00030935
- snr-7: (RNAi) WBPaper00004402; (RNAi) WBPaper00006395; (RNAi) WBPaper00032287; 1 more
- pxn-2: (allele) WBPaper00037647; (RNAi) WBPaper00037647; (RNAi) WBPaper00056424
- rpb-4: (RNAi) WBPaper00025054
- ykt-6: (RNAi) WBPaper00005654; (RNAi) WBPaper00006395; (RNAi) WBPaper00034768
- ndc-80: (RNAi) WBPaper00005599; (RNAi) WBPaper00025054; (RNAi) WBPaper00024437; 2 more
- F32H2.6: (RNAi) WBPaper00004402; (RNAi) WBPaper00006395
- F59E12.3: (RNAi) WBPaper00006395
- F22B3.8: (RNAi) WBPaper00027756
- try-1: (RNAi) WBPaper00024925
- T28B8.4: (RNAi) WBPaper00004651
- pigv-1: (allele) WBPaper00046712; (RNAi) WBPaper00029258
- jun-1: (RNAi) WBPaper00027756; (RNAi) WBPaper00029258
- mrps-9: (RNAi) WBPaper00005654; (RNAi) WBPaper00025054; (RNAi) WBPaper00029258
- mom-4: (allele) WBPaper00026736; (RNAi) WBPaper00024925
- Y39E4B.11: (RNAi) WBPaper00004403
- tads-1: (RNAi) WBPaper00004402; (RNAi) WBPaper00004651; (RNAi) WBPaper00006395; 2 more
- btbd-10 (BTB domain-containing protein): (RNAi) WBPaper00024925
- mom-2: (allele) WBPaper00002871; (allele) WBPaper00026736; (allele) WBPaper00037107; 11 more
- rfc-1: (RNAi) WBPaper00005599; (RNAi) WBPaper00006395; (RNAi) WBPaper00025054; 1 more
- hcp-3: (RNAi) WBPaper00004403; (RNAi) WBPaper00004544; (RNAi) WBPaper00004736; 7 more
- F45G2.8 (Mitochondrial import inner membrane translocase subunit tim-16): (RNAi) WBPaper00004403; (RNAi) WBPaper00024497; (RNAi) WBPaper00025054; 1 more
- dbn-1: (RNAi) WBPaper00044312
- mes-1: (RNAi) WBPaper00027756; (RNAi) WBPaper00056424
- ztf-11: (RNAi) WBPaper00004651; (RNAi) WBPaper00064339
- pch-2: (RNAi) WBPaper00005599
- mjl-1: (allele) WBPaper00065003; (RNAi) WBPaper00024925
- hmgs-1: (RNAi) WBPaper00005654; (RNAi) WBPaper00006395; (RNAi) WBPaper00025054
- zhp-3: (allele) WBPaper00032296
- rplp-2.1 (Large ribosomal subunit protein P2): (RNAi) WBPaper00006395; (RNAi) WBPaper00028381
- pqn-41: (RNAi) WBPaper00027135
- ubc-15: (RNAi) WBPaper00045573
- npp-20: (RNAi) WBPaper00005654; (RNAi) WBPaper00006395; (RNAi) WBPaper00024497; 3 more
- yju-2: (RNAi) WBPaper00004651; (RNAi) WBPaper00004403; (RNAi) WBPaper00024497; 3 more
- let-22: (allele) WB:WBVar00089002
- C14B9.2 (putative protein disulfide-isomerase A4): (RNAi) WBPaper00004651
- riok-1: (RNAi) WBPaper00025054; (RNAi) WBPaper00045385
- kdp-1: (RNAi) WBPaper00025054; (RNAi) WBPaper00035039
- mrp-5: (RNAi) WBPaper00053882
- his-2: (RNAi) WBPaper00006395; (RNAi) WBPaper00025054
- ppk-1: (RNAi) WBPaper00038057; (RNAi) WBPaper00046120
- T19B4.5: (RNAi) WBPaper00004402
- ncs-6: (RNAi) WBPaper00024925
- ZK265.7: (RNAi) WBPaper00029258
- prp-40: (RNAi) WBPaper00005654; (RNAi) WBPaper00025054
- let-580: (allele) WBPaper00003985
- mrps-16: (RNAi) WBPaper00005654; (RNAi) WBPaper00025054
- C37H5.5: (RNAi) WBPaper00005599
- lido-14: (RNAi) WBPaper00006395
- nhr-23: (RNAi) WBPaper00003081
- gtf-2E2: (RNAi) WBPaper00005654; (RNAi) WBPaper00006395; (RNAi) WBPaper00025054
- apd-3: (RNAi) WBPaper00026639; (RNAi) WBPaper00044312
- pdhb-1: (RNAi) WBPaper00005654; (RNAi) WBPaper00006395; (RNAi) WBPaper00024497; 1 more
- lpin-1: (RNAi) WBPaper00004540; (RNAi) WBPaper00005654; (RNAi) WBPaper00025054; 2 more
- K03B4.1: (RNAi) WBPaper00004651; (RNAi) WBPaper00025054
- Y45F10B.13: (RNAi) WBPaper00004651
- obr-1: (RNAi) WBPaper00004651
- chk-1: (RNAi) WBPaper00005654; (RNAi) WBPaper00006395; (RNAi) WBPaper00025054; 2 more
- Y57A10A.27: (RNAi) WBPaper00029258
- sdz-30: (RNAi) WBPaper00006395
- snx-1: (RNAi) WBPaper00024200; (RNAi) WBPaper00027355; (RNAi) WBPaper00044312
- mrpl-38: (RNAi) WBPaper00025054
- gldi-3: (RNAi) WBPaper00005599
- ccdc-12: (RNAi) WBPaper00025054
- Y53G8AR.6: (RNAi) WBPaper00025054
- bckd-1B: (RNAi) WBPaper00024497; (RNAi) WBPaper00029258; (RNAi) WBPaper00064339
- cyb-1: (RNAi) WBPaper00005599; (RNAi) WBPaper00025054
- kin-20: (RNAi) WBPaper00027756; (RNAi) WBPaper00032251
- tat-1: (RNAi) WBPaper00032240
- dif-1: (RNAi) WBPaper00025054; (RNAi) WBPaper00004509
- F01G4.6: (RNAi) WBPaper00004651; (RNAi) WBPaper00006395; (RNAi) WBPaper00024497
- atp-2 (ATP synthase subunit beta, mitochondrial): (allele) WBPaper00024944; (RNAi) WBPaper00004403; (RNAi) WBPaper00006395; 3 more
- F53F4.25: (RNAi) WBPaper00024497; (RNAi) WBPaper00025054
- F31D4.2: (RNAi) WBPaper00006395
- lin-12: (RNAi) WBPaper00028381
- rpoa-2: (RNAi) WBPaper00025054; (RNAi) WBPaper00064339
- F11E6.6: (RNAi) WBPaper00006395
- rpl-34: (RNAi) WBPaper00025054
- T07G12.20: (allele) WB:WBVar00249611
- scp-1: (RNAi) WBPaper00004651
- lact-9: (RNAi) WBPaper00006395
- hch-1 (Zinc metalloproteinase nas-34): (RNAi) WBPaper00056424
- hal-3: (RNAi) WBPaper00024925
- F26G5.1 (Protein TALPID3): (RNAi) WBPaper00025054
- copb-1: (RNAi) WBPaper00044312
- cpn-3: (RNAi) WBPaper00004402
- hda-2: (RNAi) WBPaper00029258
- scc-3: (RNAi) WBPaper00004540; (RNAi) WBPaper00005654; (RNAi) WBPaper00025054; 3 more
- ssb-1: (RNAi) WBPaper00005599; (RNAi) WBPaper00006395
- fmo-4: (RNAi) WBPaper00024497
- use-1: (RNAi) WBPaper00004402; (RNAi) WBPaper00006395; (RNAi) WBPaper00036429
- kin-3: (RNAi) WBPaper00025054; (RNAi) WBPaper00027106; (RNAi) WBPaper00032251
- spcs-2: (RNAi) WBPaper00004403; (RNAi) WBPaper00005654; (RNAi) WBPaper00006395; 3 more
- mrpl-34: (RNAi) WBPaper00024497; (RNAi) WBPaper00025054
- pqn-80: (RNAi) WBPaper00006395
- pas-7: (RNAi) WBPaper00005553; (RNAi) WBPaper00025054; (RNAi) WBPaper00024925
- fndc-1: (RNAi) WBPaper00006395
- ben-1 (Tubulin beta chain): (RNAi) WBPaper00025054
- hpo-39: (RNAi) WBPaper00005654; (RNAi) WBPaper00006395
- C13F10.7 (CCHC-type domain-containing protein): (RNAi) WBPaper00005599
- F10E9.11: (RNAi) WBPaper00025054
- F53F10.7: (RNAi) WBPaper00004651
- wdr-5.1: (allele) WBPaper00038409
- egg-1: (RNAi) WBPaper00005599
- pgm-3: (RNAi) WBPaper00005654; (RNAi) WBPaper00006395; (RNAi) WBPaper00025054
- sec-12: (RNAi) WBPaper00006395; (RNAi) WBPaper00064339
- lin-54: (RNAi) WBPaper00024925
- F10E7.9 (Amino acid permease/ SLC12A domain-containing protein): (RNAi) WBPaper00005654
- flp-2: (RNAi) WBPaper00006395
- bath-1: (RNAi) WBPaper00024925
- cdk-1 (Cyclin-dependent kinase 1): (RNAi) WBPaper00004403; (RNAi) WBPaper00005599; (RNAi) WBPaper00005654; 5 more
- R12E2.17: (RNAi) WBPaper00004402; (RNAi) WBPaper00005553; (RNAi) WBPaper00006395; 3 more
- elpc-4: (RNAi) WBPaper00038112
- tre-1: (RNAi) WBPaper00004651
- ccch-5 (C3H1-type domain-containing protein): (RNAi) WBPaper00024645
- ndk-1: (RNAi) WBPaper00004651; (RNAi) WBPaper00043986
- nap-1: (allele) WB:WBVar00250284; (RNAi) WBPaper00005654; (RNAi) WBPaper00024497; 2 more
- wee-1.3 (Membrane-associated tyrosine- and threonine-specific cdc2-inhibitory kinase wee-1.3): (RNAi) WBPaper00005599; (RNAi) WBPaper00005654; (RNAi) WBPaper00032251
- F37B12.3: (RNAi) WBPaper00025054
- W10D5.5: (RNAi) WBPaper00005194; (RNAi) WBPaper00024497
- R05G9.3: (RNAi) WBPaper00024925
- lsl-1: (RNAi) WBPaper00024925
- T28D6.5: (RNAi) WBPaper00024497; (RNAi) WBPaper00029258
- srrt-1: (RNAi) WBPaper00036244
- mars-1: (RNAi) WBPaper00005654; (RNAi) WBPaper00025054
- ndus-8: (RNAi) WBPaper00004403; (RNAi) WBPaper00005654; (RNAi) WBPaper00006395; 2 more
- let-381: (allele) WBPaper00003985; (allele) WBPaper00036106; (RNAi) WBPaper00056424
- gspd-1: (RNAi) WBPaper00005654; (RNAi) WBPaper00006395; (RNAi) WBPaper00024497; 1 more
- his-47: (RNAi) WBPaper00006395; (RNAi) WBPaper00025054
- nduf-7: (RNAi) WBPaper00004651; (RNAi) WBPaper00024497; (RNAi) WBPaper00025054; 2 more
- rme-2: (allele) WBPaper00003831; (RNAi) WBPaper00005599; (RNAi) WBPaper00006395; 4 more
- dgtr-1: (RNAi) WBPaper00005654; (RNAi) WBPaper00006395; (RNAi) WBPaper00024497; 2 more
- F31E3.12: (RNAi) WBPaper00004403; (RNAi) WBPaper00025054
- skn-1 (BZIP domain-containing protein;Protein skinhead-1): (allele) WBPaper00049017; (RNAi) WBPaper00005654; (RNAi) WBPaper00006395; 6 more
- rsp-2 (putative splicing factor, arginine/serine-rich 2): (RNAi) WBPaper00004261
- sacy-1: (allele) WBPaper00041364; (RNAi) WBPaper00024497
- csn-1: (RNAi) WBPaper00004651; (RNAi) WBPaper00025054; (RNAi) WBPaper00029258
- pole-1 (DNA polymerase epsilon catalytic subunit): (RNAi) WBPaper00004402; (RNAi) WBPaper00006395; (RNAi) WBPaper00025054; 2 more
- C25A1.16: (RNAi) WBPaper00024497
- hpo-9: (RNAi) WBPaper00006395
- smc-4: (RNAi) WBPaper00004651; (RNAi) WBPaper00004403; (RNAi) WBPaper00005599; 6 more
- let-418 (Protein let-418): (RNAi) WBPaper00004540; (RNAi) WBPaper00005931; (RNAi) WBPaper00004491
- Y67D2.2: (RNAi) WBPaper00004651
- D2024.5: (RNAi) WBPaper00006395
- hlh-12: (RNAi) WBPaper00027756
- Y71F9AM.11: (RNAi) WBPaper00004651
- her-1: (allele) WBPaper00035459
- glf-1: (allele) WBPaper00035194
- C05C8.7: (RNAi) WBPaper00006395; (RNAi) WBPaper00025054
- cdc-48.2: (RNAi) WBPaper00004540; (RNAi) WBPaper00006474; (RNAi) WBPaper00029405; 2 more
- his-8 (Histone H2B 2): (RNAi) WBPaper00006395; (RNAi) WBPaper00024497; (RNAi) WBPaper00025054
- pir-1 (RNA/RNP complex-1-interacting phosphatase homolog): (RNAi) WBPaper00005599
- T06A10.2: (RNAi) WBPaper00005654; (RNAi) WBPaper00025054
- C25E10.11: (RNAi) WBPaper00025054
- fbxa-145: (RNAi) WBPaper00005599
- F10B5.2: (RNAi) WBPaper00024497; (RNAi) WBPaper00025054; (RNAi) WBPaper00024925
- Y45F10D.7: (RNAi) WBPaper00006395
- R05H5.4: (RNAi) WBPaper00005654
- hel-1: (RNAi) WBPaper00005599; (RNAi) WBPaper00005654; (RNAi) WBPaper00006395; 2 more
- wdr-54: (RNAi) WBPaper00005654
- Y82E9BR.3: (RNAi) WBPaper00006395; (RNAi) WBPaper00025054
- inx-22: (allele) WB:WBVar00250638
- E02H9.3: (RNAi) WBPaper00025054
- hrpk-1: (RNAi) WBPaper00005599
- Y116A8C.50: (RNAi) WBPaper00005654; (RNAi) WBPaper00029258; (RNAi) WBPaper00032287
- Y54F10AR.1: (RNAi) WBPaper00025054
- syx-4: (RNAi) WBPaper00005654; (RNAi) WBPaper00006395; (RNAi) WBPaper00024497; 1 more
- sucl-2: (RNAi) WBPaper00028381
- spt-16: (RNAi) WBPaper00004402; (RNAi) WBPaper00004540; (RNAi) WBPaper00005599; 5 more
- sin-3: (RNAi) WBPaper00006395
- pam-1: (RNAi) WBPaper00005654; (RNAi) WBPaper00006165
- his-71: (RNAi) WBPaper00004651; (RNAi) WBPaper00005654; (RNAi) WBPaper00006395; 5 more
- trmt-6: (RNAi) WBPaper00005599
- K09F6.6: (RNAi) WBPaper00004651
- rnt-1: (RNAi) WBPaper00026868
- Y48A6C.14: (allele) WB:WBVar00250774
- cls-3: (RNAi) WBPaper00024200
- T08B1.1: (RNAi) WBPaper00024497
- C54E4.4: (RNAi) WBPaper00005553; (RNAi) WBPaper00029258
- F56C11.5 (MARVEL domain-containing protein): (RNAi) WBPaper00004402; (RNAi) WBPaper00025054
- mcp-1: (RNAi) WBPaper00004651
- mat-1: (RNAi) WBPaper00004402; (RNAi) WBPaper00006395; (RNAi) WBPaper00024497; 3 more
- mes-3: (RNAi) WBPaper00005193
- R151.11: (RNAi) WBPaper00004403; (RNAi) WBPaper00006395; (RNAi) WBPaper00025054
- ser-3: (RNAi) WBPaper00004651; (RNAi) WBPaper00029258; (RNAi) WBPaper00036244
- mrg-1: (RNAi) WBPaper00040569
- lem-2: (RNAi) WBPaper00005828
- mtm-1: (allele) WBPaper00035284
- chaf-1: (allele) WBPaper00040574; (RNAi) WBPaper00025054; (RNAi) WBPaper00040574
- nmy-2: (RNAi) WBPaper00005599; (RNAi) WBPaper00005654; (RNAi) WBPaper00006395; 4 more
- mrpl-20: (RNAi) WBPaper00025054
- cyk-4: (RNAi) WBPaper00004651; (RNAi) WBPaper00004403; (RNAi) WBPaper00005599; 4 more
- F43E2.1: (RNAi) WBPaper00025054
- mrpl-37: (RNAi) WBPaper00025054; (RNAi) WBPaper00029258
- act-2: (RNAi) WBPaper00025054; (RNAi) WBPaper00024200; (RNAi) WBPaper00030943
- maph-1.1: (RNAi) WBPaper00004402; (RNAi) WBPaper00006395; (RNAi) WBPaper00044312
- ant-1.1: (RNAi) WBPaper00004403; (RNAi) WBPaper00025054; (RNAi) WBPaper00033159
- npp-1 (Nucleoporin Nup54 alpha-helical domain-containing protein): (RNAi) WBPaper00005599; (RNAi) WBPaper00005654; (RNAi) WBPaper00006395; 3 more
- sld-2: (RNAi) WBPaper00005599; (RNAi) WBPaper00029258
- Y69A2AR.t2: (RNAi) WBPaper00024925; (RNAi) WBPaper00040620
- dhcr-7: (RNAi) WBPaper00006395
- egg-6 (Leucine-rich repeat-containing protein egg-6): (RNAi) WBPaper00004651; (RNAi) WBPaper00006395; (RNAi) WBPaper00025054
- ddl-1: (RNAi) WBPaper00005654; (RNAi) WBPaper00006395; (RNAi) WBPaper00024497; 1 more
- eif-3.C: (RNAi) WBPaper00064339
- jmjc-1: (RNAi) WBPaper00064339
- acdh-1: (allele) WBPaper00049812
- ndua-13: (RNAi) WBPaper00004402; (RNAi) WBPaper00004540; (RNAi) WBPaper00006395; 2 more
- szy-4: (RNAi) WBPaper00005599; (RNAi) WBPaper00005654; (RNAi) WBPaper00006395
- che-1 (C2H2-type domain-containing protein;Transcription factor che-1): (RNAi) WBPaper00036429
- ptc-3: (RNAi) WBPaper00006395
- Y73F4A.2: (RNAi) WBPaper00004651
- lon-2: (allele) WB:WBVar00143398; (RNAi) WBPaper00004651; (RNAi) WBPaper00029258
- C18D4.t1: (RNAi) WBPaper00036429
- prp-4: (RNAi) WBPaper00004402; (RNAi) WBPaper00005599; (RNAi) WBPaper00006395; 3 more
- syp-2: (RNAi) WBPaper00004651; (RNAi) WBPaper00025054; (RNAi) WBPaper00029258; 1 more
- evl-18: (RNAi) WBPaper00004651; (RNAi) WBPaper00004403; (RNAi) WBPaper00025054; 1 more
- ubc-13: (RNAi) WBPaper00024497
- snrp-200: (RNAi) WBPaper00006395; (RNAi) WBPaper00025054; (RNAi) WBPaper00029258; 2 more
- Y110A7A.9: (RNAi) WBPaper00033063
- sdhb-1: (RNAi) WBPaper00005654; (RNAi) WBPaper00005674; (RNAi) WBPaper00006395; 3 more
- let-607 (CREB-H transcription factor homolog let-607): (allele) WBPaper00003985; (RNAi) WBPaper00004402; (RNAi) WBPaper00006395; 2 more
- seip-1: (allele) WBPaper00060122
- 21ur-2705: (allele) WBPaper00032244
- dyn-1: (allele) WBPaper00003831; (RNAi) WBPaper00005654; (RNAi) WBPaper00005194; 4 more
- lin-38: (RNAi) WBPaper00025054
- kin-19 (Casein kinase I isoform alpha): (allele) WBPaper00032251; (RNAi) WBPaper00004403; (RNAi) WBPaper00025054; 3 more
- C32F10.9 (ncRNA): (RNAi) WBPaper00036429
- fem-3: (allele) WBPaper00035459; (RNAi) WBPaper00005599
- wapl-1: (RNAi) WBPaper00005654; (RNAi) WBPaper00006395; (RNAi) WBPaper00025054
- capg-2: (RNAi) WBPaper00004651; (RNAi) WBPaper00005599; (RNAi) WBPaper00005654; 3 more
- snf-10: (RNAi) WBPaper00006395
- smz-2 (PDZ domain-containing protein): (RNAi) WBPaper00027135
- vab-10: (allele) WBPaper00040080; (RNAi) WBPaper00004402; (RNAi) WBPaper00006395; 3 more
- F49C12.12: (RNAi) WBPaper00005654; (RNAi) WBPaper00006395; (RNAi) WBPaper00027756
- arp-6: (RNAi) WBPaper00005599; (RNAi) WBPaper00005654
- cytb-5.1: (RNAi) WBPaper00024497
- ing-3: (RNAi) WBPaper00032356
- pop-1: (RNAi) WBPaper00004402; (RNAi) WBPaper00005260; (RNAi) WBPaper00006395; 3 more
- gpa-16 (Guanine nucleotide-binding protein alpha-16 subunit): (RNAi) WBPaper00006200
- Y55F3BR.2: (RNAi) WBPaper00006395
- mans-4: (RNAi) WBPaper00005599
- ndub-3 (NADH dehydrogenase): (RNAi) WBPaper00005654; (RNAi) WBPaper00025054; (RNAi) WBPaper00029258
- unc-41: (RNAi) WBPaper00013412
- ooc-5: (RNAi) WBPaper00024200
- vha-12: (RNAi) WBPaper00005654; (RNAi) WBPaper00006395; (RNAi) WBPaper00026591
- nhr-66 (Nuclear hormone receptor family member nhr-66): (RNAi) WBPaper00027756
- ncr-1: (RNAi) WBPaper00027756; (RNAi) WBPaper00027135
- xpo-2: (RNAi) WBPaper00004402; (RNAi) WBPaper00006395; (RNAi) WBPaper00024497; 2 more
- pstk-1: (RNAi) WBPaper00004403; (RNAi) WBPaper00025054
- glrx-5 (Glutaredoxin-related protein 5, mitochondrial): (RNAi) WBPaper00005654; (RNAi) WBPaper00025054
- unc-15: (allele) WB:WBVar01473864
- ulp-1: (RNAi) WBPaper00037682
- R144.3: (RNAi) WBPaper00006395
- alh-7 (Succinate-semialdehyde dehydrogenase, mitochondrial): (RNAi) WBPaper00006395
- C49C8.6: (RNAi) WBPaper00025054
- rps-9: (RNAi) WBPaper00005654; (RNAi) WBPaper00006395
- pie-1: (allele) WBPaper00001584; (RNAi) WBPaper00005654; (RNAi) WBPaper00006395; 1 more
- exos-1: (RNAi) WBPaper00004651
- snx-6: (RNAi) WBPaper00044312
- apc-1: (RNAi) WBPaper00005654; (RNAi) WBPaper00006395; (RNAi) WBPaper00024497; 1 more
- rbbp-5: (allele) WBPaper00038409; (RNAi) WBPaper00006395; (RNAi) WBPaper00036429
- arf-5: (RNAi) WBPaper00005654; (RNAi) WBPaper00006395; (RNAi) WBPaper00025054; 2 more
- unc-62: (allele) WBPaper00001474; (allele) WBPaper00025190; (RNAi) WBPaper00005654; 3 more
- mrps-15: (RNAi) WBPaper00025054
- ZK353.3: (RNAi) WBPaper00006395
- col-2: (RNAi) WBPaper00025054
- agl-1: (RNAi) WBPaper00025054
- D1007.20: (RNAi) WBPaper00004402; (RNAi) WBPaper00006395; (RNAi) WBPaper00025054
- rnf-121: (RNAi) WBPaper00004403; (RNAi) WBPaper00025054
- ril-2: (RNAi) WBPaper00005654; (RNAi) WBPaper00006395; (RNAi) WBPaper00025054
- prx-12: (RNAi) WBPaper00024497
- nrf-6: (RNAi) WBPaper00005654
- egl-27: (RNAi) WBPaper00006395; (RNAi) WBPaper00025054; (RNAi) WBPaper00027756; 3 more
- rec-8: (RNAi) WBPaper00004722; (RNAi) WBPaper00034684; (RNAi) WBPaper00005919
- ucr-2.3: (RNAi) WBPaper00005599; (RNAi) WBPaper00036429; (RNAi) WBPaper00032409
- cyh-1: (RNAi) WBPaper00005654; (RNAi) WBPaper00006395; (RNAi) WBPaper00024497; 1 more
- cpf-1: (RNAi) WBPaper00006395; (RNAi) WBPaper00025054; (RNAi) WBPaper00058884
- Y52B11A.19: (RNAi) WBPaper00004651
- vep-2: (RNAi) WBPaper00025054
- ula-1: (RNAi) WBPaper00005654; (RNAi) WBPaper00006395; (RNAi) WBPaper00024497; 1 more
- rga-2: (RNAi) WBPaper00006395; (RNAi) WBPaper00027756
- ubh-4: (RNAi) WBPaper00004651
- vab-23: (allele) WBPaper00035263
- T21B10.3: (RNAi) WBPaper00004651; (RNAi) WBPaper00005654; (RNAi) WBPaper00024497; 1 more
- cas-2: (RNAi) WBPaper00044312
- cec-3 (Chromo domain-containing protein cec-3): (RNAi) WBPaper00005599
- sap-49: (RNAi) WBPaper00005654; (RNAi) WBPaper00006395; (RNAi) WBPaper00025054; 3 more
- let-526: (RNAi) WBPaper00004402; (RNAi) WBPaper00004651; (RNAi) WBPaper00006395; 3 more
- ifet-1: (RNAi) WBPaper00005599
- his-59: (RNAi) WBPaper00006395; (RNAi) WBPaper00025054
- stu-11: (allele) WBPaper00003120
- nhr-2: (RNAi) WBPaper00002779
- let-100: (allele) WB:WBVar00241959
- phb-2 (Mitochondrial prohibitin complex protein 2): (RNAi) WBPaper00005654; (RNAi) WBPaper00006395; (RNAi) WBPaper00025054; 1 more
- mdt-9: (RNAi) WBPaper00004651
- C50E3.5 (SpoU_methylase domain-containing protein): (RNAi) WBPaper00005599
- C48E7.6: (RNAi) WBPaper00006395
- ost-1: (RNAi) WBPaper00003285
- eif-3.G: (RNAi) WBPaper00005654; (RNAi) WBPaper00006395; (RNAi) WBPaper00025054
- sls-2.5: (RNAi) WBPaper00004651
- cyc-1: (RNAi) WBPaper00004402; (RNAi) WBPaper00006395; (RNAi) WBPaper00025054; 2 more
- fbxa-136: (RNAi) WBPaper00004651
- tsfm-1: (RNAi) WBPaper00025054; (RNAi) WBPaper00024925
- lev-11: (RNAi) WBPaper00024200
- cey-2: (RNAi) WBPaper00064339
- emb-1: (RNAi) WBPaper00005654; (RNAi) WBPaper00025054
- F47E1.4: (RNAi) WBPaper00004651
- fcp-1: (RNAi) WBPaper00025054; (RNAi) WBPaper00064339
- cdl-1: (allele) WBPaper00005085; (RNAi) WBPaper00005599; (RNAi) WBPaper00005654; 2 more
- mppb-1: (RNAi) WBPaper00025054
- C07H6.10: (RNAi) WBPaper00004403; (RNAi) WBPaper00005599; (RNAi) WBPaper00005654; 1 more
- lmn-1: (RNAi) WBPaper00004402; (RNAi) WBPaper00006395; (RNAi) WBPaper00024497; 5 more
- scc-2: (RNAi) WBPaper00005654; (RNAi) WBPaper00024497; (RNAi) WBPaper00025054; 1 more
- Y52B11A.11 (DE-cadherin-like Ig-like domain-containing protein): (RNAi) WBPaper00004651; (RNAi) WBPaper00025054; (RNAi) WBPaper00026769; 1 more
- let-286: (allele) WB:WBVar00088650
- lir-1: (RNAi) WBPaper00005654; (RNAi) WBPaper00005194; (RNAi) WBPaper00006395; 2 more
- cpb-3: (allele) WBPaper00027619; (RNAi) WBPaper00004651
- C15F1.14: (allele) WB:WBVar00088065
- flr-1: (RNAi) WBPaper00024497
- dnsn-1: (RNAi) WBPaper00029258
- pbs-7: (RNAi) WBPaper00004402; (RNAi) WBPaper00004540; (RNAi) WBPaper00006395; 1 more
- K07B1.4: (RNAi) WBPaper00006395
- ife-1: (RNAi) WBPaper00003987
- sas-1: (RNAi) WBPaper00004403
- mir-1833: (RNAi) WBPaper00006395
- blmp-1: (allele) WBPaper00045431
- taf-1: (RNAi) WBPaper00004402; (RNAi) WBPaper00005654; (RNAi) WBPaper00006395; 4 more
- srg-31: (RNAi) WBPaper00025054
- tomm-40: (RNAi) WBPaper00005654; (RNAi) WBPaper00025054; (RNAi) WBPaper00038075
- tam-1: (RNAi) WBPaper00027756
- symk-1: (RNAi) WBPaper00005654; (RNAi) WBPaper00006395; (RNAi) WBPaper00025054; 2 more
- sym-2: (RNAi) WBPaper00024639
- cox-7C: (RNAi) WBPaper00025054
- toe-1: (RNAi) WBPaper00005654; (RNAi) WBPaper00006395; (RNAi) WBPaper00036429
- Y57G11C.1147: (RNAi) WBPaper00004651; (RNAi) WBPaper00005654; (RNAi) WBPaper00006395
- let-92: (RNAi) WBPaper00004540; (RNAi) WBPaper00005654; (RNAi) WBPaper00006395; 3 more
- mir-5546: (RNAi) WBPaper00005603
- fahd-1: (RNAi) WBPaper00029258
- ZC434.4: (RNAi) WBPaper00005599; (RNAi) WBPaper00025054; (RNAi) WBPaper00005486
- let-314: (allele) WBPaper00001303
- dnj-30: (RNAi) WBPaper00036244
- cpl-1: (RNAi) WBPaper00005654; (RNAi) WBPaper00006395; (RNAi) WBPaper00025054; 1 more
- sur-6: (allele) WBPaper00065185; (RNAi) WBPaper00004402; (RNAi) WBPaper00004540; 7 more
- cct-4: (RNAi) WBPaper00005599; (RNAi) WBPaper00005654; (RNAi) WBPaper00006395; 1 more
- rpb-10: (RNAi) WBPaper00025054; (RNAi) WBPaper00064339
- T01D1.4: (RNAi) WBPaper00025054
- H31G24.1: (RNAi) WBPaper00024200
- vps-35: (RNAi) WBPaper00027192
- egl-18: (RNAi) WBPaper00024925; (RNAi) WBPaper00027756; (RNAi) WBPaper00029258; 1 more
- nars-1: (RNAi) WBPaper00004402; (RNAi) WBPaper00006395; (RNAi) WBPaper00025054
- uggt-2: (allele) WBPaper00040397; (RNAi) WBPaper00045573
- sap-140: (RNAi) WBPaper00036244
- rps-27: (RNAi) WBPaper00025054
- clh-2: (RNAi) WBPaper00004651
- nspb-5: (RNAi) WBPaper00006395
- prp-18: (RNAi) WBPaper00005599; (RNAi) WBPaper00036244
- cbp-2: (RNAi) WBPaper00004403; (RNAi) WBPaper00025054
- mtr-4: (RNAi) WBPaper00005599; (RNAi) WBPaper00006395; (RNAi) WBPaper00029258
- vps-2: (RNAi) WBPaper00024497; (RNAi) WBPaper00025054
- Y65B4A.4: (RNAi) WBPaper00005264; (RNAi) WBPaper00024925; (RNAi) WBPaper00044312
- ercc-1: (allele) WBPaper00044163
- let-276: (allele) WB:WBVar00088632
- apn-1: (RNAi) WBPaper00005599; (RNAi) WBPaper00035564
- cdk-12: (RNAi) WBPaper00005654; (RNAi) WBPaper00027756
- mrpl-23: (RNAi) WBPaper00025054; (RNAi) WBPaper00024925
- vha-13: (RNAi) WBPaper00005654; (RNAi) WBPaper00006395; (RNAi) WBPaper00027697
- htp-1: (RNAi) WBPaper00034684
- mdh-2: (RNAi) WBPaper00005654; (RNAi) WBPaper00006395; (RNAi) WBPaper00024497; 2 more
- K06A5.2: (RNAi) WBPaper00003402
- eel-1: (RNAi) WBPaper00004651; (RNAi) WBPaper00035946
- dsh-2: (RNAi) WBPaper00005599; (RNAi) WBPaper00005654; (RNAi) WBPaper00024497; 6 more
- lgc-46: (RNAi) WBPaper00006395
- C15H11.12: (RNAi) WBPaper00006367
- K08C9.5: (RNAi) WBPaper00025054
- rbm-34: (RNAi) WBPaper00005599; (RNAi) WBPaper00006395; (RNAi) WBPaper00029258; 2 more
- aps-1: (RNAi) WBPaper00005654; (RNAi) WBPaper00006395; (RNAi) WBPaper00025054; 2 more
- atz-1: (RNAi) WBPaper00005599
- C06A6.2: (RNAi) WBPaper00025054
- emb-27: (allele) WBPaper00037650; (RNAi) WBPaper00005599; (RNAi) WBPaper00005654; 4 more
- nhr-61: (RNAi) WBPaper00005654; (RNAi) WBPaper00024497
- wrm-1: (allele) WBPaper00026736; (RNAi) WBPaper00004651; (RNAi) WBPaper00004403; 6 more
- B0280.22: (RNAi) WBPaper00004651
- let-4 (Leucine-rich repeat-containing protein let-4): (allele) WB:WBVar00089029; (RNAi) WBPaper00003663; (RNAi) WBPaper00056424
- lsm-4: (RNAi) WBPaper00006395; (RNAi) WBPaper00025054; (RNAi) WBPaper00029258; 3 more
- F46F2.3: (RNAi) WBPaper00004651
- melo-1: (RNAi) WBPaper00004540
- C37A2.t1: (RNAi) WBPaper00005708; (RNAi) WBPaper00005260; (RNAi) WBPaper00029258
- tkt-1: (RNAi) WBPaper00004651; (RNAi) WBPaper00005654; (RNAi) WBPaper00024497; 2 more
- pas-6: (RNAi) WBPaper00004540; (RNAi) WBPaper00006395; (RNAi) WBPaper00025054
- Y57G11C.t1: (allele) WBPaper00032244; (RNAi) WBPaper00005194; (RNAi) WBPaper00024497
- gld-1: (RNAi) WBPaper00004402; (RNAi) WBPaper00005599
- pold-2: (RNAi) WBPaper00004651; (RNAi) WBPaper00005654; (RNAi) WBPaper00006395; 1 more
- cki-2: (RNAi) WBPaper00024200; (RNAi) WBPaper00028464
- his-26: (RNAi) WBPaper00006395
- nuo-6: (RNAi) WBPaper00004402; (RNAi) WBPaper00006395; (RNAi) WBPaper00024497; 2 more
- flp-18: (RNAi) WBPaper00004651
- fib-1: (RNAi) WBPaper00005599; (RNAi) WBPaper00006395; (RNAi) WBPaper00025054
- C16A3.2 (protein-tyrosine-phosphatase): (RNAi) WBPaper00024925
- rpl-26: (RNAi) WBPaper00004540; (RNAi) WBPaper00005654; (RNAi) WBPaper00006395; 1 more
- icp-1: (RNAi) WBPaper00004402; (RNAi) WBPaper00004736; (RNAi) WBPaper00006395
- aos-1: (RNAi) WBPaper00005599; (RNAi) WBPaper00024497; (RNAi) WBPaper00025054
- hsp-6: (RNAi) WBPaper00005654; (RNAi) WBPaper00006395; (RNAi) WBPaper00025054
- mir-1831: (allele) WB:WBVar00088065
- ZK507.1: (RNAi) WBPaper00004403; (RNAi) WBPaper00025054
- mrpl-10: (RNAi) WBPaper00005654; (RNAi) WBPaper00006395
- mdf-2: (RNAi) WBPaper00025054; (RNAi) WBPaper00024925; (RNAi) WBPaper00040620
- rpl-10L: (RNAi) WBPaper00004540; (RNAi) WBPaper00005654; (RNAi) WBPaper00025054
- mrpl-49: (RNAi) WBPaper00025054
- Y38E10A.24: (RNAi) WBPaper00024497; (RNAi) WBPaper00025054; (RNAi) WBPaper00029258
- dnj-10: (RNAi) WBPaper00004651; (RNAi) WBPaper00025163
- txdc-9: (RNAi) WBPaper00004403; (RNAi) WBPaper00005654; (RNAi) WBPaper00006395; 2 more
- ubq-1: (RNAi) WBPaper00004540; (RNAi) WBPaper00004403; (RNAi) WBPaper00025054; 1 more
- nep-3: (RNAi) WBPaper00006395
- F36D3.1: (RNAi) WBPaper00004651
- rps-27A: (RNAi) WBPaper00025054; (RNAi) WBPaper00024925
- dcap-2 (m7GpppN-mRNA hydrolase dcap-2): (RNAi) WBPaper00026846
- rfc-2 (Replication factor C subunit 2): (RNAi) WBPaper00006395; (RNAi) WBPaper00025054
- rsp-3: (RNAi) WBPaper00005654; (RNAi) WBPaper00006395; (RNAi) WBPaper00024497; 5 more
- tsr-1: (RNAi) WBPaper00004651; (RNAi) WBPaper00005654; (RNAi) WBPaper00006395; 1 more
- cyp-31A5: (RNAi) WBPaper00006395; (RNAi) WBPaper00025054
- hmg-12: (RNAi) WBPaper00005599
- F10D7.5: (RNAi) WBPaper00004651
- prp-8: (allele) WBPaper00032287; (RNAi) WBPaper00004403; (RNAi) WBPaper00006395; 3 more
- lido-9: (RNAi) WBPaper00024925
- deps-1: (RNAi) WBPaper00006395
- H18N23.2 (Protein phosphatase 1 regulatory subunit): (RNAi) WBPaper00024497
- phf-5: (RNAi) WBPaper00005466
- cox-6B: (RNAi) WBPaper00005654; (RNAi) WBPaper00006395; (RNAi) WBPaper00025054
- R08D7.5 (putative calcium-binding protein R08D7.5): (RNAi) WBPaper00044312
- nxf-2 (Nuclear RNA export factor 2): (RNAi) WBPaper00005599
- eif-3.F (Eukaryotic translation initiation factor 3 subunit F): (RNAi) WBPaper00005654; (RNAi) WBPaper00006395; (RNAi) WBPaper00025054
- K07C11.12: (RNAi) WBPaper00004651; (RNAi) WBPaper00024497
- imb-3: (RNAi) WBPaper00004402; (RNAi) WBPaper00006395
- rps-26: (RNAi) WBPaper00004402; (RNAi) WBPaper00004540; (RNAi) WBPaper00025054
- C28H8.2: (RNAi) WBPaper00031420
- his-56: (RNAi) WBPaper00006395; (RNAi) WBPaper00025054
- H11E01.3: (RNAi) WBPaper00025054
- mmaa-1: (RNAi) WBPaper00006395
- nmat-2: (RNAi) WBPaper00005599
- pdha-1: (RNAi) WBPaper00004540; (RNAi) WBPaper00005654; (RNAi) WBPaper00025054
- mel-28: (RNAi) WBPaper00004403; (RNAi) WBPaper00005599; (RNAi) WBPaper00005654; 6 more
- umps-1: (allele) WBPaper00000565
- smk-1: (allele) WB:WBVar00251784; (RNAi) WBPaper00005654; (RNAi) WBPaper00006395; 3 more
- bec-1: (RNAi) WBPaper00026705
- sos-1: (allele) WBPaper00001474
- gip-1 (Gamma tubulin complex component protein N-terminal domain-containing protein;Gamma-tubulin complex component): (RNAi) WBPaper00004403; (RNAi) WBPaper00005320; (RNAi) WBPaper00025054
- C47E8.11: (RNAi) WBPaper00036429
- tlk-1: (RNAi) WBPaper00005654; (RNAi) WBPaper00006395; (RNAi) WBPaper00006181
- dyci-1: (RNAi) WBPaper00005654; (RNAi) WBPaper00006395; (RNAi) WBPaper00025054
- hcp-2: (RNAi) WBPaper00005599; (RNAi) WBPaper00003772
- peb-1: (RNAi) WBPaper00027135
- C15H11.16: (RNAi) WBPaper00006367
- pod-2: (RNAi) WBPaper00005654; (RNAi) WBPaper00006395; (RNAi) WBPaper00025054; 1 more
- pes-1: (RNAi) WBPaper00004461
- syf-2: (RNAi) WBPaper00004403; (RNAi) WBPaper00025054; (RNAi) WBPaper00029258; 1 more
- nhr-60: (RNAi) WBPaper00030774
- czw-1: (RNAi) WBPaper00005654; (RNAi) WBPaper00004769; (RNAi) WBPaper00006395
- nssp-21: (RNAi) WBPaper00004651

Phenotype: embryonic lethal
Animals die during embryonic development. In C. elegans, often assayed as refractile eggs that fail to hatch; when applied to large-scale RNAi screens in C. elegans, more than 10% of embryos die.
Identifier: WBPhenotype:0000050
Parent terms: is a lethal; is a embryonic development variant
Child terms with annotated genes: maternal effect lethal emb (193); paralyzed arrested elongation two fold (27); failure to hatch (61); cytokinesis variant emb (286); embryonic lethal late emb (75); early embryonic lethal (1135); embryonic cell patterning variant (4)
